Gene class: Heart muscle - Endothelial cells (cell type enriched in tissue)
Species: Homo sapiens
Database: Human Protein Atlas

Genes (135):
ABI3, ACSL5, ADGRG1, ADGRL4, AFDN, ANGPT2, APOL1, APOL3, CA8, CCDC85A, CCRL2, CD93, CDH5, CDK17, CDK2, CEMIP2, CHSY1, CLCF1, CLEC14A, CMIP, CMTM8, CPNE8, CRACDL, CYYR1, DIPK2B,
DOC2B, DOCK4, ECSCR, EFNB2, ELK3, ENG, ERG, ESAM, ETS1, ETS2, F11R, FAM110D, FAM124B, FAM89A, FGD5, FGF2, FJX1, FLI1, FLT1, FRMD8, GALNT18, GIMAP4, GIMAP5, GIMAP6, GIMAP7,
GRAP, GRB10, HHEX, ICAM2, IFI16, IL27RA, IL3RA, ITGA1, JCAD, KDR, KIF26A, KL, LAYN, LBR, LDLR, LRRC8C, MALL, MCF2L, MCTP1, MECOM, MMRN2, MYCT1, NEDD9, NETO2, NOD1,
NOL4L, NOS3, NOTCH1, NR5A2, ORAI2, P2RY8, PAPSS2, PDGFB, PECAM1, PITPNC1, PKN3, PLEKHG1, PLSCR1, PLXNA2, PNP, PODXL, PRKCH, PRKX, RAMP3, RASGRF2, RBMS2, RFLNB, RFTN1, ROBO4, S1PR1,
SEC14L1, SEMA3F, SEMA3G, SEMA6B, SH2D3C, SHE, SHROOM4, SLC35G2, SMAGP, SNRK, SOCS2, SOX7, SPAAR, SRGN, ST6GALNAC3, STK10, STOM, SULF2, TAP1, TAP2, TBC1D30, TEK, THBD, TIE1, TLR4,
TM4SF1, TMEM132A, TMSB10, TNFRSF10A, TNFRSF1B, TSPAN13, TSPAN14, ULBP2, WARS1, YES1
